GO term: regulation of G protein-coupled receptor signaling pathway
Species: Caenorhabditis elegans
Database: Gene Ontology annotations
Description: Any process that modulates the frequency, rate or extent of G protein-coupled receptor signaling pathway.
Identifier: GO:0008277
Synonyms: regulation of G protein coupled receptor protein signaling pathway; regulation of G protein coupled receptor protein signalling pathway; regulation of G-protein coupled receptor protein signaling pathway; regulation of G-protein coupled receptor protein signalling pathway; regulation of G-protein-coupled receptor protein signalling pathway; regulation of GPCR protein signaling pathway
Parent terms: is a regulation of signal transduction
Regulates: regulates G protein-coupled receptor signaling pathway
Child terms with annotated genes: negative regulation of G protein-coupled receptor signaling pathway (16); regulation of dopamine receptor signaling pathway (1); regulation of adenosine receptor signaling pathway (1); regulation of adenylate cyclase-activating G protein-coupled receptor signaling pathway (1)
Aspect: biological process
Evidence codes: IBA biological aspect of ancestor; IDA direct assay; IEA electronic annotation; IGI genetic interaction; IMP mutant phenotype; NAS non-traceable author statement

Genes annotated directly (10):
- dhhc-3 (Palmitoyltransferase): involved in, IBA
- eat-16 (RGS domain-containing protein;Regulator of G-protein signaling 7): involved in, IDA PMID:10421631; IGI with egl-30 PMID:10421631; IEA
- egl-10 (Regulator of G-protein signaling egl-10): involved in, IGI with goa-1 PMID:8548815; IEA
- git-1 (Arf-GAP domain-containing protein): involved in, IBA
- gpb-2 (Guanine nucleotide-binding protein subunit beta-2): involved in, IGI with egl-30 PMID:8630258
- gpr-1 (G-protein regulator 1): involved in, NAS PMID:12730122
- gpr-2 (G-protein regulator 2): involved in, NAS PMID:12730122
- irk-1 (Inward rectifier potassium channel irk-1): involved in, IMP PMID:23152612
- lin-5 (Spindle apparatus protein lin-5): involved in, NAS PMID:12730122
- mau-8 (Phosducin domain-containing protein): involved in, IEA

Complexes and other annotated entities (1):
- gpr-1-gpr-2-lin-5 complex: involved in, NAS PMID:12730122

Further genes annotated to more specific terms (16):
adah-1, rgs-11, rgs-8.2, rgs-10, rgs-4, arr-1, rgs-3, rgs-7, pde-4, rgs-6, rgs-9, grk-2, rgs-8.1, rgs-1, rgs-2, grk-1
